Organism: Mus musculus
Source: miEAA, NPInter mature

microRNAs (8):
mmu-miR-1224-5p, mmu-miR-129-2-3p, mmu-miR-153-3p, mmu-miR-351-5p, mmu-miR-491-5p, mmu-miR-6367, mmu-miR-6394, mmu-miR-758-3p

microRNA set: Slc16a3
